Organism: Danio rerio
Source: Gene Ontology annotations
Aspect: biological process
Evidence codes: IBA biological aspect of ancestor; IGI genetic interaction; IMP mutant phenotype

Genes annotated directly (24):
- atp6v0b (ATPase H+ transporting V0 subunit b): acts upstream of or within, IMP PMID:18479681
- bnc2 (basonuclin zinc finger protein 2): acts upstream of or within, IGI with csf1ra PMID:19956727; IGI with csf1ra, kita PMID:19956727; IGI with ltk PMID:19956727; IGI with kita PMID:19956727; 2 more
- csf1ra (colony stimulating factor 1 receptor, a): acts upstream of or within, IMP PMID:10862741; IGI with bnc2 PMID:19956727; IGI with bnc2, kita PMID:19956727; IGI with kita PMID:19956727; 1 more
- ednrab (endothelin receptor type Ab): involved in, IBA
- ednrba (endothelin receptor type Ba): acts upstream of or within, IMP PMID:23737760
- erbb3b (erb-b2 receptor tyrosine kinase 3b): acts upstream of or within, IMP PMID:18508863
- hps5 (HPS5 biogenesis of lysosomal organelles complex 2 subunit 2): acts upstream of or within, IMP PMID:9007234 | involved in, IBA
- impdh1a (inosine monophosphate dehydrogenase 1a): acts upstream of or within, IMP PMID:25714999
- kita (KIT proto-oncogene, receptor tyrosine kinase a): acts upstream of or within, IMP PMID:10393121; IGI with csf1ra PMID:19956727; IGI with csf1ra, bnc2 PMID:19956727; IGI with bnc2 PMID:19956727; 2 more
- ltk (leukocyte receptor tyrosine kinase): acts upstream of or within, IGI with bnc2 PMID:19956727; IMP PMID:19956727; IMP PMID:23737760 | involved in, IMP PMID:18369445
- meox1 (mesenchyme homeobox 1): acts upstream of or within, IMP PMID:9007256
- mib1 (MIB E3 ubiquitin protein ligase 1): acts upstream of or within, IMP PMID:9007256
- mpv17 (mitochondrial inner membrane protein MPV17): acts upstream of or within, IMP PMID:34537814
- pax7a (paired box 7a): acts upstream of or within, IMP PMID:18417109
- pmela (premelanosome protein a): acts upstream of or within, IMP PMID:16024012; IMP PMID:9007256
- psenen (presenilin enhancer, gamma-secretase subunit): acts upstream of or within, IMP PMID:28287404
- tapt1a (transmembrane anterior posterior transformation 1a): acts upstream of or within, IGI with ZFIN:ZDB-GENO-240814-1 PMID:36697720; IMP PMID:36697720
- tapt1b (transmembrane anterior posterior transformation 1b): acts upstream of or within, IGI with ZFIN:ZDB-GENO-240814-1 PMID:36697720; IMP PMID:36697720
- tfap2a (transcription factor AP-2 alpha): acts upstream of or within, IGI with ZFIN:ZDB-GENO-230720-8 PMID:35580127; IMP PMID:35580127
- tfap2e (transcription factor AP-2 epsilon): acts upstream of or within, IGI with ZFIN:ZDB-GENO-230720-8 PMID:35580127
- trim33 (tripartite motif containing 33): acts upstream of or within, IMP PMID:9007256
- tyr (tyrosinase): acts upstream of or within, IMP PMID:9007256
- tyrp1a (tyrosinase-related protein 1a): acts upstream of or within, IGI with ZFIN:ZDB-CRISPR-230703-3, ZFIN:ZDB-CRISPR-230703-4 PMID:33939849; IGI with ZFIN:ZDB-GENO-240301-5 PMID:33939849
- vps39 (VPS39 subunit of HOPS complex): acts upstream of or within, IMP PMID:18077594

Further genes annotated to more specific terms (28):
- oca2 (oculocutaneous albinism II)
- alkal2b (ALK and LTK ligand 2b)
- ric8b (RIC8 guanine nucleotide exchange factor B)
- bbs4 (Bardet-Biedl syndrome 4)
- nsfb (N-ethylmaleimide-sensitive factor b)
- dennd5a (DENN domain containing 5A)
- leo1 (LEO1 component of Paf1/RNA polymerase II complex)
- vps18 (VPS18 core subunit of CORVET and HOPS complexes)
- foxd3 (forkhead box D3)
- nrarpa (NOTCH regulated ankyrin repeat protein a)
- kcnj13 (potassium inwardly rectifying channel subfamily J member 13)
- alkal2a (ALK and LTK ligand 2a)
- atp6v1h (ATPase H+ transporting V1 subunit H)
- psen1 (presenilin 1)
- rnf41 (ring finger protein 41)
- psen2 (presenilin 2)
- hdac1 (histone deacetylase 1)
- sf3b1 (splicing factor 3b, subunit 1)
- edn3b (endothelin 3b)
- uvrag (UV radiation resistance associated gene)
- gfpt1 (glutamine--fructose-6-phosphate transaminase 1)
- alx4a (ALX homeobox 4a)
- cdh2 (cadherin 2, type 1, N-cadherin (neuronal))
- ovol1a (ovo-like zinc finger 1a)
- smarce1 (SWI/SNF related BAF chromatin remodeling complex subunit E1)
- alkal1 (ALK and LTK ligand 1)
- med12 (mediator complex subunit 12)
- ece2b (endothelin converting enzyme 2b)

GO term: developmental pigmentation
The developmental process that results in the deposition of coloring matter in an organism, tissue or cell.
Identifier: GO:0048066
Parent terms: is a pigmentation
Child terms with annotated genes: pigment metabolic process involved in developmental pigmentation (1); eye pigmentation (5); pigment cell differentiation (38)
